Organism: Homo sapiens
Source: Harmonizome dataset Pathway Commons Protein-Protein Interactions
Set type: interacting protein
Association: protein-protein associations from low-throughput or high-throughput protein-protein interaction data
Measurement: association by data aggregation

Genes (2):
UBC, SUMO2

Set: RGPD3
RANBP2-like and GRIP domain containing 3. This gene is located in a cluster of Ran-binding protein related genes on chromosome 2 which arose through duplication in primates. The encoded protein contains an N-terminal TPR (tetratricopeptide repeat) domain, two Ran-binding domains, and a C-terminal GRIP domain (golgin-97, RanBP2alpha, Imh1p and p230/golgin-245) domain. [provided by RefSeq, Sep 2011] (NCBI Entrez Gene Database, 653489)
Link: http://www.ncbi.nlm.nih.gov/gene/653489
